Organism: Homo sapiens
Source: SynGO expert annotations, shown on human orthologs

Genes annotated directly (7):
- APBA1 (amyloid beta precursor protein binding family A member 1): (Intact tissue, Antibody, Electron Microscopy) PMID 10971649
- NAPA (NSF attachment protein alpha): (Intact tissue, Cell-free system, Antibody, none of the above, Electron Microscopy) PMID 11718992
- KCTD12 (potassium channel tetramerization domain containing 12): (Intact tissue, Antibody, Electron Microscopy) PMID 33913808
- KCTD8 (potassium channel tetramerization domain containing 8): (Intact tissue, Antibody, Electron Microscopy) PMID 33913808
- VDAC1 (voltage dependent anion channel 1): (Intact tissue, Antibody, Western blot, Mass-spectrometry) PMID 19187093
- NAPB (NSF attachment protein beta): (Intact tissue, Antibody, none of the above, Electron Microscopy, Biochemical fractionation) PMID 11718992
- AFDN (afadin, adherens junction formation factor): (Intact tissue, Antibody, Electron Microscopy) PMID 11827984

Further genes annotated to more specific terms (63):
ADRA2A, ATP2B1, ATP2B2, ATP2B4, CACNA1A, CACNA1D, CACNA1H, CACNA2D1, CACNA2D2, CACNA2D3, CANX, CDH10, CELSR3, CHRM2, CPLX3, DGKI, FLOT2, FZD3, GABBR1, GABRA2, GABRA3, GABRB1, GABRB2, GPM6A, GRIA1,
GRIA2, GRIA3, GRIA4, GRIN1, GRIN2B, GRIN2D, GRIN3B, GRM4, GRM7, GRM8, HCN1, ITGA3, KCNJ8, KCNMA1, LPAR2, LRFN3, NECTIN1, NPTN, NRG1, NRXN1, NRXN2, NRXN3, NTM, NTNG1, NTNG2,
P2RX1, P2RX2, P2RY1, P2RY2, P2RY4, PHB1, RIMS1, RYK, SCN8A, STX1A, STX1B, SYT11, TENM3

Synaptic term: presynaptic active zone membrane
Identifier: GO:0048787
Parent terms: under presynaptic active zone
Child terms with annotated genes: anchored component of presynaptic active zone membrane (8); extrinsic component of presynaptic active zone membrane (3); integral component of presynaptic active zone membrane (52)
